Organism: Homo sapiens
Source: Probes & Drugs

Targets (5):
- ANPEP (alanyl aminopeptidase, membrane): biochemical pActivity 5.8
- ENPEP (glutamyl aminopeptidase): biochemical pActivity 5.1
- ERAP1 (endoplasmic reticulum aminopeptidase 1): cellular pActivity 4.66
- LAP3 (leucine aminopeptidase 3): biochemical pActivity 6.68
- LNPEP (leucyl and cystinyl aminopeptidase): biochemical pActivity 7.18

Compound: Amastatin (hydrochloride)
